# FATZ binding

Organism: Homo sapiens
Source: Gene Ontology annotations
Aspect: molecular function
Evidence codes: IDA direct assay; IPI physical interaction; NAS non-traceable author statement

Binding to a member of the FATZ family of proteins, filamin-, actinin-, and telethonin-binding proteins of the Z-disc of striated muscle. FATZ proteins are located in the Z-disc of the sarcomere and are involved in a complex network of interactions with other Z-band components.

Genes annotated directly (3):
- ACTN2 (actinin alpha 2): enables, IDA PMID:11699871
- MYOZ1 (myozenin 1): enables, IDA PMID:10984498
- TCAP (titin-cap): enables, IPI with MYOZ2 PMID:15582318

Complexes and other annotated entities (1):
- Titin-Telethonin complex: enables, NAS PMID:16407954

Identifier: GO:0051373
Synonyms: calsarcin 1 binding; calsarcin 2 binding; calsarcin 3 binding; calsarcin binding; FATZ 1 binding; FATZ 2 binding
Parent terms: is a cytoskeletal protein binding
